Set: Immunoglobulin A deficiency (disorder)
Species: Homo sapiens
Database: Enrichr library DisGeNET
Set type: genes associated with a disease
Resource: https://www.disgenet.org

Genes (54):
- C4B (complement C4B (Chido/Rodgers blood group))
- CAVIN1 (caveolae associated protein 1)
- IL2RA (interleukin 2 receptor subunit alpha)
- MTOR (mechanistic target of rapamycin kinase)
- HLA-C (major histocompatibility complex, class I, C)
- CRP (C-reactive protein)
- IL5 (interleukin 5)
- GATA3 (GATA binding protein 3)
- PMM2 (phosphomannomutase 2)
- CSNK2A1 (casein kinase 2 alpha 1)
- FUT2 (fucosyltransferase 2 (H blood group))
- ICOS (inducible T cell costimulator)
- LINC01991 (long independently transcribed non-coding RNA 1991)
- KRT20 (keratin 20)
- TNFRSF13C (TNF receptor superfamily member 13C)
- CD86 (CD86 molecule)
- CLEC16A (C-type lectin domain containing 16A)
- TGFB1 (transforming growth factor beta 1)
- MBP (myelin basic protein)
- LRBA (LPS responsive beige-like anchor protein)
- MSH5 (mutS homolog 5)
- ETFA (electron transfer flavoprotein subunit alpha)
- ATM (ATM serine/threonine kinase)
- ADA (adenosine deaminase)
- IL10 (interleukin 10)
- MBL2 (mannose binding lectin 2)
- IKBKG (inhibitor of nuclear factor kappa B kinase regulatory subunit gamma)
- FCRL3 (Fc receptor like 3)
- TCN2 (transcobalamin 2)
- PVT1 (Pvt1 oncogene)
- PLCG2 (phospholipase C gamma 2)
- C4B_2 (complement component 4B (Chido/Rodgers blood group), copy 2)
- MUC1 (mucin 1, cell surface associated)
- C4A (complement C4A (Chido/Rodgers blood group))
- NFATC1 (nuclear factor of activated T cells 1)
- TNFRSF13B (TNF receptor superfamily member 13B)
- IFIH1 (interferon induced with helicase C domain 1)
- CYP21A2 (cytochrome P450 family 21 subfamily A member 2)
- TNF (tumor necrosis factor)
- HLA-DQB1 (major histocompatibility complex, class II, DQ beta 1)
- CD40LG (CD40 ligand)
- BLM (BLM RecQ like helicase)
- IGAD1 (immunoglobulin A (IgA) deficiency susceptibility 1)
- AHI1 (Abelson helper integration site 1)
- TGM2 (transglutaminase 2)
- RANGAP1 (Ran GTPase activating protein 1)
- CD19 (CD19 molecule)
- MS4A1 (membrane spanning 4-domains A1)
- IKZF3 (IKAROS family zinc finger 3)
- CR2 (complement C3d receptor 2)
- UNG (uracil DNA glycosylase)
- CD40 (CD40 molecule)
- AICDA (activation induced cytidine deaminase)
- FUT3 (fucosyltransferase 3 (Lewis blood group))
